Pathway: Chlorothiazide Action Pathway
Species: Mus musculus
Database: SMPDB, Enrichment Map gene sets
Identifier: SMP0000078
Note: members projected from human orthologs

Genes (27):
- Atp1a1 (ATPase, Na+/K+ transporting, alpha 1 polypeptide)
- Atp1a2 (ATPase, Na+/K+ transporting, alpha 2 polypeptide)
- Atp1a3 (ATPase, Na+/K+ transporting, alpha 3 polypeptide)
- Atp1b1 (ATPase, Na+/K+ transporting, beta 1 polypeptide)
- Atp1b2 (ATPase, Na+/K+ transporting, beta 2 polypeptide)
- Atp1b3 (ATPase, Na+/K+ transporting, beta 3 polypeptide)
- Clcnkb (chloride channel, voltage-sensitive Kb)
- Nr3c2 (nuclear receptor subfamily 3, group C, member 2)
- Scnn1a (sodium channel, nonvoltage-gated 1 alpha)
- Scnn1b (sodium channel, nonvoltage-gated 1 beta)
- Scnn1g (sodium channel, nonvoltage-gated 1 gamma)
- Slc12a1 (solute carrier family 12, member 1)
- Slc12a3 (solute carrier family 12, member 3)
- Slc12a6 (solute carrier family 12, member 6)
- Slc14a2 (solute carrier family 14 (urea transporter), member 2)
- Slc1a1 (solute carrier family 1 (neuronal/epithelial high affinity glutamate transporter, system Xag), member 1)
- Slc22a2 (solute carrier family 22 (organic cation transporter), member 2)
- Slc22a6 (solute carrier family 22 (organic anion transporter), member 6)
- Slc38a4 (solute carrier family 38, member 4)
- Slc3a1 (solute carrier family 3, member 1)
- Slc3a2 (solute carrier family 3 (activators of dibasic and neutral amino acid transport), member 2)
- Slc6a20a (solute carrier family 6 (neurotransmitter transporter), member 20A)
- Slc7a5 (solute carrier family 7 (cationic amino acid transporter, y+ system), member 5)
- Slc7a6 (solute carrier family 7 (cationic amino acid transporter, y+ system), member 6)
- Slc7a7 (solute carrier family 7 (cationic amino acid transporter, y+ system), member 7)
- Slc7a8 (solute carrier family 7 (cationic amino acid transporter, y+ system), member 8)
- Slc7a9 (solute carrier family 7 (cationic amino acid transporter, y+ system), member 9)
